Organism: Rattus norvegicus
Source: Rat Genome Database disease ontology annotations
Evidence codes: IEP expression pattern

Genes annotated directly (5):
- Bdnf (brain-derived neurotrophic factor): IEP PMID:19848245; IEP PMID:23190308
- Cacnb2 (calcium voltage-gated channel auxiliary subunit beta 2): IEP PMID:22187436
- Cacnb3 (calcium voltage-gated channel auxiliary subunit beta 3): IEP PMID:22187436
- Nefh (neurofilament heavy chain): treatment, IEP PMID:24269493
- Ptprz1 (protein tyrosine phosphatase, receptor type Z1): IEP PMID:9748513

Further genes annotated to more specific terms (42):
- Trpa1 (transient receptor potential cation channel, subfamily A, member 1)
- Ccl2 (C-C motif chemokine ligand 2)
- P2rx4 (purinergic receptor P2X 4)
- L1cam (L1 cell adhesion molecule)
- Kcnb1 (potassium voltage-gated channel subfamily B member 1)
- Ngfr
- Mmp3 (matrix metallopeptidase 3)
- Il6 (interleukin 6)
- Shh (sonic hedgehog signaling molecule)
- Il18 (interleukin 18)
- Runx2 (RUNX family transcription factor 2)
- Apoe (apolipoprotein E)
- Ptgs2 (prostaglandin-endoperoxide synthase 2)
- Apoa4 (apolipoprotein A4)
- Nts (neurotensin)
- Irf5 (interferon regulatory factor 5)
- Tnf (tumor necrosis factor)
- Chl1 (cell adhesion molecule L1-like)
- Hspa5 (heat shock protein family A (Hsp70) member 5)
- Plau (plasminogen activator, urokinase)
- Nog (noggin)
- Il1b (interleukin 1 beta)
- Ngf
- Mmp7 (matrix metallopeptidase 7)
- Reg3b (regenerating family member 3 beta)
- Mir96 (microRNA 96)
- Gh1 (growth hormone 1)
- Ptgs1 (prostaglandin-endoperoxide synthase 1)
- Dag1 (dystroglycan 1)
- Hhip (Hedgehog-interacting protein)
- Cbl (Cbl proto-oncogene)
- Serpinf1 (serpin family F member 1)
- Erbb2 (erb-b2 receptor tyrosine kinase 2)
- Ank3 (ankyrin 3)
- Procr (protein C receptor)
- Ephb2 (Eph receptor B2)
- Il6r (interleukin 6 receptor)
- Htr7 (5-hydroxytryptamine receptor 7)
- Cblb (Cbl proto-oncogene B)
- Capn2 (calpain 2)
- Ager (advanced glycosylation end product-specific receptor)
- Chrna5 (cholinergic receptor nicotinic alpha 5 subunit)

Disease: Nerve Injuries
Dysfunction of a nerve causally related to a traumatic injury.
Identifier: DOID:9003740
Synonyms: nerve injury
Parent terms: is a nervous system disease; is a Wounds and Injuries
Child terms with annotated genes: Peripheral Nerve Injuries (43)
